Organism: Homo sapiens
Source: Gene Ontology annotations
Aspect: biological process
Evidence codes: IEA electronic annotation; ISS sequence or structural similarity

Genes annotated directly (1):
- FAP (fibroblast activation protein alpha): involved in, ISS; IEA

GO term: melanocyte apoptotic process
Any apoptotic process in a melanocyte, the main structural component of the epidermis.
Identifier: GO:1902362
Parent terms: is a apoptotic process
